Fetal Development-L1-Mesangial Cells
Homo sapiens, Enrichr library Azimuth 2023

Set type: marker genes of a cell type
Resource: https://azimuth.hubmapconsortium.org/

Genes (9):
- CCBE1 (collagen and calcium binding EGF domains 1)
- FLRT2 (fibronectin leucine rich transmembrane protein 2)
- KIAA1217 (KIAA1217)
- KIF26B (kinesin family member 26B)
- MEIS1 (Meis homeobox 1)
- MEIS2 (Meis homeobox 2)
- NR2F2 (nuclear receptor subfamily 2 group F member 2)
- PALLD (palladin, cytoskeletal associated protein)
- TNC (tenascin C)
